Organism: Homo sapiens
Source: miEAA, GO Annotations indirect mature

microRNAs (73):
- hsa-miR-1178-5p
- hsa-miR-1205
- hsa-miR-1233-5p
- hsa-miR-1255a
- hsa-miR-1255b-5p
- hsa-miR-1257
- hsa-miR-125a-3p
- hsa-miR-1276
- hsa-miR-1286
- hsa-miR-1292-5p
- hsa-miR-1321
- hsa-miR-15a-5p
- hsa-miR-15b-3p
- hsa-miR-15b-5p
- hsa-miR-16-5p
- hsa-miR-191-5p
- hsa-miR-1915-3p
- hsa-miR-195-5p
- hsa-miR-1976
- hsa-miR-205-3p
- hsa-miR-2278
- hsa-miR-2355-5p
- hsa-miR-27a-3p
- hsa-miR-27b-3p
- hsa-miR-299-3p
- hsa-miR-324-5p
- hsa-miR-328-5p
- hsa-miR-3934-3p
- hsa-miR-3934-5p
- hsa-miR-424-5p
- hsa-miR-4471
- hsa-miR-451b
- hsa-miR-4523
- hsa-miR-4524a-5p
- hsa-miR-4524b-5p
- hsa-miR-4648
- hsa-miR-4654
- hsa-miR-4722-5p
- hsa-miR-4723-5p
- hsa-miR-4768-3p
- hsa-miR-4769-5p
- hsa-miR-497-5p
- hsa-miR-503-5p
- hsa-miR-505-3p
- hsa-miR-513a-5p
- hsa-miR-5187-3p
- hsa-miR-539-5p
- hsa-miR-548ad-3p
- hsa-miR-5698
- hsa-miR-6081
- hsa-miR-6134
- hsa-miR-6165
- hsa-miR-646
- hsa-miR-6729-3p
- hsa-miR-6764-5p
- hsa-miR-6778-5p
- hsa-miR-6795-5p
- hsa-miR-6825-5p
- hsa-miR-6826-5p
- hsa-miR-6838-5p
- hsa-miR-6854-5p
- hsa-miR-6870-5p
- hsa-miR-6885-5p
- hsa-miR-6887-5p
- hsa-miR-7106-5p
- hsa-miR-7109-5p
- hsa-miR-7111-5p
- hsa-miR-764
- hsa-miR-765
- hsa-miR-7854-3p
- hsa-miR-8059
- hsa-miR-873-5p
- hsa-miR-891b

microRNA set: phosphatidylserine decarboxylase activity (GO:0004609)
